# TBX21

Organism: Homo sapiens
Source: miEAA, TransmiR Transcription factors precursor

microRNAs (4):
- hsa-mir-3675
- hsa-mir-3681
- hsa-mir-4493
- hsa-mir-4518
